# GO0046034 atp metabolic process

Organism: Mus musculus
Source: miEAA, miRWalk GO mature

microRNAs (17):
- mmu-miR-324-3p
- mmu-miR-223-3p
- mmu-miR-34b-5p
- mmu-miR-425-5p
- mmu-miR-7b-5p
- mmu-miR-362-5p
- mmu-miR-541-5p
- mmu-miR-190a-5p
- mmu-miR-181b-5p
- mmu-miR-30a-5p
- mmu-let-7b-5p
- mmu-miR-19b-3p
- mmu-miR-15a-5p
- mmu-miR-181a-5p
- mmu-miR-9-5p
- mmu-miR-124-3p
- mmu-miR-758-3p
